si:ch211-241b2
Danio rerio, FishEnrichr library GO Biological Process 2018

Set type: genes annotated to a Gene Ontology biological process

Genes (53):
ajuba, brca2, carm1l, cdk1, cdk11b, cdk2, clocka, eomesa, fubp1, gfi1ab, ifih1, lbhl, limd1a, mafba, mafk, mavs, mtdha, mtdhb, nab2, nfe2l2a, nono, nr1i2, nr3c1, nudt21, pfdn5,
phf12a, phf12b, plag1, pou5f3, rbm26, rbm27, rigi, rreb1a, rreb1b, sall1a, sall1b, sall2, sall4, sbno2a, si:ch211-125o16, si:ch73-109d9, smad3a, smcr8b, snai1a, snai1b, tcf7l2, tob1a, tob1b, usp3, usp39,
vdra, vezf1a, zbtb35
